Organism: Homo sapiens
Source: Harmonizome dataset GO Molecular Function Annotations 2023
Set type: molecular function
Association: gene-molecular function associations from curated gene annotations
Measurement: association by literature curation

Genes (716):
ABL1 ADRA2A AHR AKR1B1 ALKBH2 ALX1 ALX3 ALX4 ANKRD23 ARGFX ARID4A ARID4B ARID5A ARID5B ARNT ARNT2 ASCL1 ASCL2 ASH2L ASIC2 ATF2 ATF3 ATF4 ATF5 ATF6
ATF6B ATF7 ATMIN ATOH1 ATOH7 AZF1 BACH2 BAHD1 BARHL1 BARHL2 BARX2 BASP1 BATF BATF3 BBX BCL11B BCL6 BCL6B BCOR BEND3 BHLHA15 BHLHE22 BHLHE23 BHLHE40 BHLHE41
BMAL1 BORCS8-MEF2B BRCA1 BRD4 BRD7 BSX CALCOCO1 CARM1 CDC45 CDC6 CDK5RAP2 CDX1 CDX2 CDX4 CEBPA CEBPB CEBPD CEBPE CEBPG CENPB CENPC CHD3 CIITA CLOCK CPSF4
CREB1 CREB3 CREB3L1 CREB3L2 CREB3L3 CREB3L4 CREB5 CREM CRX CRY2 CTCF CTCFL CUX1 CUX2 CYP1A1 DBP DDIT3 DDX11 DHX33 DHX36 DHX9 DLX1 DLX2 DLX3 DLX4
DLX5 DLX6 DMBX1 DMRT1 DMRT3 DMRTA1 DMRTA2 DMRTC2 DPF1 DPRX DRGX DUX3 DUX4L1 DUX4L2 DUX4L3 DUX4L4 DUX4L5 DUX4L6 DUX4L7 DUX4L9 DUX5 DUXA DUXB E2F1 E2F2
E2F3 E2F4 E2F7 E2F8 EGR1 EGR2 EGR3 EGR4 ELF1 ELF2 ELF3 ELF4 ELF5 ELK1 ELK3 ELK4 EMX1 EMX2 EN1 EN2 EOMES EPAS1 ERBB4 ERG ESR1
ESRRA ESRRB ESRRG ESX1 ETS1 ETS2 ETV1 ETV2 ETV3 ETV4 ETV5 ETV7 EVX1 EVX2 FERD3L FEV FIGLA FLI1 FOS FOSB FOSL1 FOXA1 FOXA2 FOXA3 FOXB1
FOXC1 FOXC2 FOXD2 FOXD3 FOXE1 FOXG1 FOXH1 FOXI1 FOXJ1 FOXJ2 FOXJ3 FOXK1 FOXK2 FOXL2 FOXN1 FOXN2 FOXO3 FOXO4 FOXP1 FOXP3 FOXQ1 FOXR1 FOXR2 GABPA GABPB1
GATA1 GATA2 GATA3 GATA4 GATA5 GATA6 GBX2 GCM1 GCM2 GFI1 GFI1B GLI1 GLI2 GLI3 GLIS1 GLIS2 GMEB1 GMEB2 GRHL1 GRWD1 GSC GSC2 GSX1 GSX2 HAND1
HAND2 HDAC4 HDAC5 HES1 HES2 HES5 HES6 HES7 HESX1 HEY1 HEY2 HHEX HIC1 HINFP HIVEP1 HMBOX1 HMGA2 HMGB1 HMGB2 HMX1 HMX2 HNF1A HNF4A HNRNPL HNRNPU
HOXA1 HOXA10 HOXA11 HOXA13 HOXA2 HOXA4 HOXA5 HOXA6 HOXA7 HOXA9 HOXB1 HOXB13 HOXB2 HOXB4 HOXB5 HOXB6 HOXB7 HOXB8 HOXB9 HOXC10 HOXC11 HOXC12 HOXC13 HOXC4 HOXC8
HOXC9 HOXD1 HOXD10 HOXD11 HOXD12 HOXD13 HOXD3 HOXD4 HOXD8 HOXD9 HSF1 HSF2 HSF4 HSF5 HSFY1 HSPD1 IRF1 IRF2 IRF3 IRF4 IRF5 IRF6 IRF7 IRF8 IRF9
IRX1 IRX3 IRX5 ISL1 ISL2 ISX JDP2 JUN JUNB JUND KAT7 KCNH2 KDM5A KDM5B KIF2C KLF1 KLF10 KLF11 KLF12 KLF13 KLF15 KLF16 KLF17 KLF2 KLF3
KLF4 KLF5 KLF6 KLRG1 KMT2D LBX1 LBX2 LEF1 LHX1 LHX4 LHX5 LHX6 LHX8 LHX9 LIN28B LMX1A LMX1B MACROH2A1 MACROH2A2 MAF MAFF MAFG MAFK MAX MBD2
MBD4 MBNL2 MCM10 MEF2C MEF2D MEIS2 MEIS3P1 MELTF MEN1 MEOX1 MEOX2 MESP1 MESP2 MIXL1 MLH3 MLX MNX1 MSC MSGN1 MSX1 MSX2 MTERF3 MYBL2 MYCN MYF6
MYOD1 MYOG MZF1 NANOG NCOR1 NEUROD1 NEUROD2 NEUROG1 NEUROG2 NFAT5 NFATC1 NFATC2 NFATC3 NFATC4 NFE2 NFE2L2 NFIB NFIC NFIX NFKB1 NFKB2 NFYA NFYB NFYC NHLH1
NHLH2 NKX2-1 NKX2-3 NKX2-5 NKX2-8 NKX3-1 NKX3-2 NKX6-2 NKX6-3 NOTO NPAS2 NR1D1 NR1D2 NR1H3 NR1I2 NR1I3 NR2C1 NR2C2 NR2E1 NR2F1 NR2F6 NR3C1 NR3C2 NR4A1 NR4A2
NR5A1 NR5A2 NR6A1 NRL OLIG2 OLIG3 ONECUT1 ONECUT2 ONECUT3 ORC1 ORC2 ORC3 ORC4 ORC5 OSR2 OTX1 OTX2 OVOL1 OVOL2 OXSR1 PAX1 PAX2 PAX3 PAX4 PAX6
PAX7 PAX8 PAX9 PBX1 PDX1 PER1 PER2 PER3 PHOX2A PHOX2B PITX1 PITX2 PITX3 PKNOX1 PKNOX2 POLA1 POU1F1 POU2F2 POU2F3 POU3F1 POU3F2 POU3F4 POU4F1 POU4F3 POU5F1
POU6F1 PPARD PPARG PRDM1 PRDM16 PRDM4 PRDM5 PRDM9 PRKRA PROP1 PROX1 PRRX2 PSG1 PTF1A RARA RARB RARG RBBP5 RELA REST RFX1 RFX2 RFX3 RFX4 RFX5
RFX6 RFX7 RHOXF1 RHOXF2 RNF10 RORB RORC RUNX1 RUNX2 RUNX3 RXRA RXRB RXRG SCRT1 SCRT2 SFPQ SHOX SHOX2 SIX1 SIX2 SIX3 SIX4 SIX6 SKOR1 SKOR2
SMAD3 SMAD4 SMAD5 SMAD6 SMARCA2 SNAI1 SNAI2 SNAI3 SNCA SOHLH2 SOX10 SOX11 SOX12 SOX13 SOX14 SOX17 SOX18 SOX2 SOX3 SOX30 SOX4 SOX5 SOX6 SOX7 SOX8
SOX9 SP2 SP6 SP8 SP9 SPDEF SPI1 SPIB SREBF1 SREBF2 SRF STAT3 SUV39H1 SUV39H2 TAF2 TAF7 TAF9 TAL1 TBL1X TBL1XR1 TBP TBX1 TBX15 TBX18 TBX19
TBX2 TBX20 TBX21 TBX3 TBX6 TBXT TCF12 TCF21 TCF4 TCF7 TCF7L1 TCF7L2 TCFL5 TEAD1 TEAD2 TEF TFAM TFAP2A TFAP2B TFAP2C TFAP2E TFAP4 TFCP2 TFCP2L1 TFE3
TFEB TFEC TGIF1 TGIF2 TGIF2LX TGIF2LY THRA THRB TLX2 TLX3 TNF TP53 TP73 TSPYL2 UBA2 UBP1 UNCX USF1 USF2 VAX1 VAX2 VENTX VSX1 VSX2 WT1
XBP1 XPA XRCC5 XRCC6 YAP1 YBX1 YY1 YY2 ZBED1 ZBED2 ZBED4 ZBED6 ZBTB12 ZBTB14 ZBTB18 ZBTB2 ZBTB20 ZBTB22 ZBTB26 ZBTB32 ZBTB33 ZBTB37 ZBTB43 ZBTB45 ZBTB46
ZBTB48 ZBTB7A ZBTB7B ZBTB8A ZFP1 ZFP42 ZIC1 ZIC3 ZIC4 ZIC5 ZNF12 ZNF140 ZNF174 ZNF177 ZNF217 ZNF23 ZNF250 ZNF263 ZNF274 ZNF276 ZNF281 ZNF282 ZNF296 ZNF335 ZNF343
ZNF345 ZNF384 ZNF385D ZNF396 ZNF410 ZNF444 ZNF449 ZNF454 ZNF460 ZNF501 ZNF513 ZNF524 ZNF541 ZNF568 ZNF579 ZNF580 ZNF597 ZNF639 ZNF658 ZNF660 ZNF684 ZNF704 ZNF713 ZNF740 ZNF746
ZNF75A ZNF76 ZNF768 ZNF771 ZNF784 ZNF787 ZNF821 ZSCAN1 ZSCAN16 ZSCAN23 ZSCAN29 ZSCAN31 ZSCAN4 ZSCAN5A ZSCAN9 ZW10

Gene list: sequence-specific double-stranded DNA binding
Link: http://amigo.geneontology.org/amigo/term/GO:1990837
